Organism: Sus scrofa
Source: Gene Ontology annotations
Aspect: molecular function
Evidence codes: IBA biological aspect of ancestor; IEA electronic annotation; ISS sequence or structural similarity

Genes annotated directly (6):
- KCNE2: contributes to, IEA
- KCNH7: enables, IBA; IEA
- KCNJ2: contributes to, IBA | enables, IEA; ISS
- KCNJ3: contributes to, IBA; IEA | enables, IEA
- KCNJ5: contributes to, IBA; IEA | enables, IEA
- KCNJ8: contributes to, IBA; IEA | enables, IEA

Genes annotated directly: contributes to, IBA | enables, IEA (11):
KCNJ10, KCNJ12, KCNJ11, KCNJ14, KCNJ9, KCNJ1, KCNJ16, KCNJ15, KCNJ13, KCNJ4, KCNJ6

Genes annotated directly: enables, IEA (4):
KCNH2 KCNH3 KCNK1 KCNN3

GO term: inward rectifier potassium channel activity
Enables the transmembrane transfer of a potassium ion by an inwardly-rectifying voltage-gated channel. An inwardly rectifying current-voltage relation is one where at any given driving force the inward flow of K+ ions exceeds the outward flow for the opposite driving force. The inward-rectification is due to a voltage-dependent block of the channel pore by a specific ligand or ligands, and as a result the macroscopic conductance depends on the difference between membrane voltage and the K+ equilibrium potential rather than on membrane voltage itself.
Identifier: GO:0005242
Synonyms: Kir channel activity
Parent terms: is a voltage-gated potassium channel activity; is a ligand-gated monoatomic cation channel activity
Child terms with annotated genes: ATP-activated inward rectifier potassium channel activity (2); G-protein activated inward rectifier potassium channel activity (4)
